GO0043922 negative regulation by host of viral transcription
Mus musculus, miEAA, miRWalk GO mature

microRNAs (5):
- mmu-miR-297a-5p
- mmu-miR-16-5p
- mmu-miR-196a-5p
- mmu-miR-122-5p
- mmu-miR-223-3p
